Organism: Homo sapiens
Source: ChEA3 tissue library, colon
Content: genes co-expressed with the factor in samples of this tissue

Co-expressed genes (300):
HMX1, MAGEA4, RP5-860F19.8, MAGEA5P, OR7E62P, C1QTNF4, IGFN1, GFPT2, RP13-16H11.9, TLX3, VENTXP5, RP11-793I11.1, GDF5, RP11-603B24.1, IFNB1, FBLN2, AF013593.1, SQSTM1, AC004870.5, OR7E122P, OR7E10P, IFNL2, HORMAD1, SIM1, RP11-136B18.1,
OR7E108P, NR0B1, AKR1B1, PPATP1, TM4SF19, TLK2P1, NKX2-5, L1CAM, GDF1, AC113404.1, RP11-344N17.6, AC005077.7, HMGN1P36, AC005105.2, BEGAIN, CEND1, RP11-325L12.3, MAGEA10, RARRES2P2, RP11-296A16.1, CHST3, RPS12P20, OR2AG1, TIGD5, RPL13P4,
KRT18P11, FSCN1, TGIF2LX, RP11-680E19.2, LRFN2, CAPSL, CKS2, RPL8, RP11-546B8.6, RPL7L1P11, RP11-478C6.1, PIP5K1A, EPS15L1, POU4F3, RPSAP6, DNER, YWHAQ, IL1A, SPATA46, RP11-342F17.2, AC005154.8, PHGDH, PCOLCE, OR10H5, RP11-584P21.4,
FOXM1, RP13-565O16.2, ADRA1B, ADGRB2, RUMY3, UNC5A, KB-1592A4.16, AC096582.8, AVPR1B, TONSL, ARHGEF4, IARS1, RP11-622C24.1, WDR54, ZNF623, DVL2, C20orf141, C11orf91, BHMT2, PARP2, CKAP2L, USP32P3, HK1, ARHGAP39, TNPO2,
GAPDHP1, PRAME, RAD18, RPL23AP14, CTC-470C15.1, THUMPD3, KCNG1, TRUB1, MASTL, ATP6AP2, GAS2L1, HPCAL1, SLC4A2, HSF1, AL021546.6, DDX39BP2, FP325331.1, RP11-112J1.1, BICD2, FOXO1B, GTF2H3, RPSAP7, MKRN2, PFAS, FANCD2,
RNASEH2A, TRIP6, STIL, METRN, CT83, YARS1, CH17-125A10.1, AFAP1, RBSN, MT1P3, PPP2R2C, NUP160, ANXA8, TBX18, AC108938.3, ESYT2, SUPV3L1, DEPDC1, TEX30, HAUS6P3, DDX31, ENPP7P5, ETNPPL, NEIL3, LRRC58,
CIP2A, ZIC2, PABPC4, SPIN1, NAA15, POLR2B, IFNL3, KIF14, FAR1P1, PPAT, IPPK, NUP155, TEAD4, FAM209A, NIFKP6, SMURF2, VBP1, RP11-476C8.2, HMX3, NCAPG2, OSTCP8, TRIML1, PTK2, AKIRIN1, RTF1,
TRIM16L, SCRIB, TRAP1, BOD1, PRC1, IRX3, HSF2, SGO2, G2E3, FSCN2, NCAPD2, BTG3, RP3-461F17.3, ADD2, TTK, CTD-2027G2.1, GTPBP3, MTHFD1L, NUSAP1, AC079354.6, AC004381.6, PKN3, KDM5C, SOCS7, HACD3,
KIF24, INCENP, EZH2, MINAR1, RAD51AP1, MEGF11, RECQL4, CDCA5, RP11-370I10.4, GCN1, CD109, POMZP3, RP11-536C10.17, CHM, PMS2, CKAP5, ATP6V1H, DLG5, KIF2C, YME1L1, NUP205, FOXK1, NR2E1, METTL16, AHCTF1,
CSPG5, STK32C, CPSF1, PACSIN3, GAPVD1, RAD1, NKAIN1P1, ANO8, XPO1, RPL3, MGAT5B, KMT5A, ATP13A5, DTL, NUP107, CDK1, BUB1B, TNPO3, GTF3C4, GNPDA2, SLC3A2, INTS7, IRAK1, MEX3D, PNMA6A,
DCBLD2, GGT8P, RAD21, USP5, PUF60, TMEM107, WDR76, ZMYM1, ARHGAP11A, YRDC, FARSA, VMA21, GPAA1, MPP3, ATP6V1E2, PTPRN, SH3GL1P1, ZNF488, FAM53A, GATC, ATP2B3, RP11-350J20.9, FAF1, NOA1, RBAK,
FANCM, KNL1, TICRR, FXR2, KBTBD11-OT1, GTF3C1, AIRIM, SYDE1, IRS1, MTREX, RAD54L, ALDH1A3, TNKS, MEIS3P2, NKIRAS1, NSD2, ARL13B, NUP35, PDS5A, PTCD3, NOTCH2, SLBP, RACK1, PLEKHA8, TMEM245

Transcription factor: ALX4 (ALX homeobox 4)
